microRNA set: LONRF2
Species: Homo sapiens
Database: miEAA, miRTarBase mature

microRNAs (70):
hsa-miR-7977, hsa-miR-210-5p, hsa-miR-6780a-5p, hsa-miR-21-5p, hsa-miR-4326, hsa-miR-6799-5p, hsa-miR-3685, hsa-miR-2114-3p, hsa-miR-501-5p, hsa-miR-302a-5p, hsa-miR-4329, hsa-miR-500b-5p, hsa-miR-384, hsa-miR-7150, hsa-miR-6856-3p, hsa-miR-4319, hsa-miR-6778-5p, hsa-miR-7106-5p, hsa-miR-4643, hsa-miR-4648, hsa-miR-3689c, hsa-miR-4524a-3p, hsa-miR-484, hsa-miR-670-3p, hsa-miR-615-3p,
hsa-miR-4490, hsa-miR-6785-5p, hsa-miR-224-5p, hsa-miR-362-5p, hsa-miR-8060, hsa-miR-134-3p, hsa-miR-6823-3p, hsa-miR-125a-5p, hsa-miR-16-5p, hsa-miR-4763-3p, hsa-miR-4318, hsa-miR-24-3p, hsa-miR-7154-5p, hsa-miR-6883-5p, hsa-miR-1255b-2-3p, hsa-miR-4736, hsa-miR-4420, hsa-miR-7112-3p, hsa-miR-4769-5p, hsa-miR-6779-5p, hsa-miR-4774-5p, hsa-miR-3927-5p, hsa-miR-653-3p, hsa-miR-8485, hsa-miR-383-3p,
hsa-miR-30b-3p, hsa-miR-6769a-3p, hsa-miR-181b-2-3p, hsa-miR-1233-5p, hsa-miR-149-3p, hsa-miR-548m, hsa-miR-4728-5p, hsa-miR-125b-5p, hsa-miR-610, hsa-miR-3689b-3p, hsa-miR-3689a-3p, hsa-miR-202-5p, hsa-miR-1207-5p, hsa-miR-564, hsa-miR-433-3p, hsa-miR-181b-3p, hsa-miR-1273h-5p, hsa-miR-4654, hsa-miR-490-3p, hsa-miR-335-5p
